Organism: Saccharomyces cerevisiae
Source: YeastEnrichr library PPI Hubs BioGRID 2018
Set type: interaction partners of the named gene

Genes (58):
AAC1, AAC3, ADE5, AHA1, ARC1, ARO1, ARP2, ATG10, ATG11, ATG16, ATG17, ATG19, ATG3, ATG5, ATG7, ATG8, CAR2, CCR4, CDC37, COG2, CPA2, CPR6, CRM1, DHH1, FET3,
FET4, GCD11, GFA1, GUS1, IPP1, KAP122, KGD1, MET10, MET18, MPT5, NAB2, PFK1, PPX1, PRB1, PRM9, PTC7, REX2, RPN1, RPN10, RPN11, RPN3, RPN5, RPN6, RPN7, RPT1,
RPT3, SEC18, TCB1, TIF2, TYR1, YHR020W, YHR033W, YNL208W

Set: ATG12
